Organism: Caenorhabditis elegans
Source: WormBase phenotype annotations

Genes whose perturbation gives this phenotype (46):
- ama-1 (DNA-directed RNA polymerase II subunit RPB1): (allele) WBPaper00040140
- apy-1 (Apyrase apy-1): (allele) WBPaper00038341
- arx-1 (Actin-related protein 3): (RNAi) WBPaper00035433
- arx-2 (Actin-related protein 2): (allele) WBPaper00038341
- C40A11.11: (allele) WBPaper00038341
- cbp-1 (Protein cbp-1): (RNAi) WBPaper00046953
- cdk-9 (putative cyclin-dependent kinase 9): (RNAi) WBPaper00005411
- cmd-1 (Calmodulin;EF-hand domain-containing protein): (RNAi) WBPaper00006299
- dsh-1 (DiSHevelled related): (RNAi) WBPaper00028736
- dsh-2 (DiSHevelled related): (RNAi) WBPaper00028736
- efn-4 (Ephrin-4): (allele) WBPaper00005631
- emb-31: (allele) WB:WBVar00145385
- emb-5 (Suppressor of Ty 6 homolog): (allele) WB:WBVar00087768
- end-3 (GATA-type domain-containing protein): (allele) WBPaper00038341
- F56A11.14 (ncRNA): (allele) WBPaper00005631
- gad-1: (allele) WBPaper00003128; (RNAi) WBPaper00003128
- gad-2 (G_PROTEIN_RECEP_F1_2 domain-containing protein): (allele) WBPaper00038341
- gad-3 (putative aldehyde oxidase gad-3): (allele) WBPaper00038341
- glo-3 (Gut granule LOss): (allele) WBPaper00038341
- gut-2 (U6 snRNA-associated Sm-like protein LSm2): (allele) WB:WBVar00088522
- gut-4: (allele) WB:WBVar01429510
- hmp-1 (Alpha-catenin-like protein hmp-1;Vinculin): (RNAi) WBPaper00036330
- hmp-2 (Armadillo/beta-catenin-like repeat protein;Beta-catenin-like protein hmp-2): (allele) WBPaper00048594; (RNAi) WBPaper00036330
- hmr-1 (Cadherin-related hmr-1): (RNAi) WBPaper00036330
- mig-5 (Segment polarity protein dishevelled homolog mig-5): (RNAi) WBPaper00028736
- mom-2 (Protein mom-2): (RNAi) WBPaper00028736
- mom-5 (Protein mom-5): (allele) WBPaper00038341; (RNAi) WBPaper00028736
- nob-1 (Homeobox protein nob-1): (allele) WB:WBVar00054597
- pad-1 (Protein pad-1): (RNAi) WBPaper00004319
- pop-1 (Protein pop-1): (RNAi) WBPaper00035433
- rib-2 (Exostosin-like-3 homolog): (allele) WBPaper00005733
- sax-7 (Fibronectin type-III domain-containing protein;Neuroglian): (RNAi) WBPaper00036330
- sdz-19 (SKN-1 Dependent Zygotic transcript): (allele) WBPaper00038341
- sdz-28 (BTB domain-containing protein): (allele) WBPaper00038341
- sdz-31 (SKN-1 Dependent Zygotic transcript): (allele) WBPaper00038341
- skn-1 (BZIP domain-containing protein;Protein skinhead-1): (allele) WBPaper00001521
- spt-4 (Transcription elongation factor SPT4): (RNAi) WBPaper00005411
- spt-5 (Transcription elongation factor SPT5): (RNAi) WBPaper00005411
- tat-5 (Phospholipid-transporting ATPase;putative phospholipid-transporting ATPase tat-5): (RNAi) WBPaper00040428
- tbx-11 (Putative T-box protein 11): (allele) WBPaper00038341
- tlf-1 (TATA box-binding protein-like 1): (RNAi) WBPaper00004351; (RNAi) WBPaper00004352
- ttr-58 (Transthyretin-like family protein): (allele) WBPaper00038341
- ugt-23 (UDP-glucuronosyltransferase): (allele) WBPaper00038341
- ulp-2 (Ubiquitin-like protease 2;Ubiquitin-like protease family profile domain-containing protein): (allele) WBPaper00048594; (RNAi) WBPaper00048594
- Y52B11A.11 (DE-cadherin-like Ig-like domain-containing protein): (RNAi) WBPaper00036330
- zoo-1 (Tight junction protein ZO-1): (RNAi) WBPaper00032115

Further genes annotated to more specific terms (7):
- emb-2
- F56A11.6 (uncharacterized protein)
- gex-2 (Cytoplasmic FMR1-interacting protein homolog)
- gex-3 (Membrane-associated protein gex-3)
- hum-7 (Unconventional myosin-IXa-like)
- R06C1.15
- wve-1 (WH2 domain-containing protein;Wiskott-Aldrich syndrome protein family member)

Phenotype: gastrulation variant
Variations in the process by which the germ layers become positioned in an embryo compared to control animals. Gastrulation involves the proper ingression of small groups of cells at various times into the blastocoel space.
Identifier: WBPhenotype:0000047
Parent terms: is a embryonic development variant
Child terms with annotated genes: blastocoel variant (2); gut on the exterior (6); apical constriction variant (3)
